GO term: branched-chain-amino-acid:2-oxoglutarate transaminase activity
Species: Pseudomonas aeruginosa PAO1
Database: Gene Ontology annotations
Description: Catalysis of the reaction: a branched-chain amino acid (L-leucine, L-isoleucine and L-valine) + 2-oxoglutarate = L-glutamate + a 2-oxocarboxylate derived from the branched-chain amino acid.
Identifier: GO:0004084
Synonyms: branched-chain amino acid aminotransferase activity; branched-chain-amino-acid transaminase activity
Parent terms: is a amino acid transaminase activity
Child terms with annotated genes: L-leucine:2-oxoglutarate transaminase activity (1); L-valine:2-oxoglutarate transaminase activity (1); L-isoleucine:2-oxoglutarate transaminase activity (1)
Aspect: molecular function
Evidence codes: IBA biological aspect of ancestor; IEA electronic annotation

Genes annotated directly (1):
- ilvE (branched-chain amino acid aminotransferase): enables, IEA; IBA
